Disease: pyruvate carboxylase deficiency, infantile form
Species: Homo sapiens
Database: GenCC gene-disease validity submissions
Identifier: MONDO:0018141

Genes (1):
- PC (pyruvate carboxylase): supportive (autosomal recessive, Orphanet) PMID:20301764
